Organism: Rattus norvegicus
Source: Rat Genome Database disease ontology annotations
Evidence codes: ISO sequence orthology; ISS sequence or structural similarity

Genes annotated directly (5):
- Fgfr2 (fibroblast growth factor receptor 2): ISO from CTD PMID:9002682
- Klln (killin, p53-regulated DNA replication inhibitor): ISO from ClinVar
- Pten (phosphatase and tensin homolog): ISO from OMIM; ISO from ClinVar PMID:10051160; ISO from CTD PMID:10353779; 8 more | susceptibility, ISO PMID:9140396
- Pik3ca (phosphatidylinositol-4,5-bisphosphate 3-kinase, catalytic subunit alpha): ISO from ClinVar PMID:28492532; ISO from ClinVar PMID:15016963; ISO from ClinVar PMID:15930273
- Egfr (epidermal growth factor receptor): ISO from ClinVar

Disease: Cowden syndrome 1
A Cowden syndrome that is characterized by macrocephaly, multiple noncancerous tumors and hamartomas, and dark freckles on the penis, and has material basis in heterozygous germline mutation in the PTEN gene on chromosome 10q23.
Identifier: DOID:0050657
Synonyms: BZS; CS; CWS1; macrocephaly, multiple lipomas and hemangiomata; macrocephaly, pseudopapilledema and multiple hemangiomas; macrocephaly, pseudopapilledema, and multiple hemangiomata
Parent terms: is a autosomal dominant disease; is a hemangioma; is a Cowden syndrome; is a Multiple Primary Neoplasms; is a Macrocephaly; is a Hereditary Neoplastic Syndromes
